Cell type: AMY-SLEA-BNST D1 GABA, allen brain
Species: Homo sapiens
Database: Human Reference Atlas ASCT+B tables
Located in: basal forebrain
Organ: allen brain
References: https://doi.org/10.64898/2025.12.15.694508

Gene markers (4):
- ISL1 (ISL LIM homeobox 1)
- COL12A1 (collagen type XII alpha 1 chain)
- AL353576.1
- AHRR (aryl hydrocarbon receptor repressor)
